Organism: Homo sapiens
Source: Harmonizome dataset GlyGen Glycosylated Proteins
Set type: glycan
Association: protein-ligand (chemical) associations curated from protein association studies
Measurement: association by literature curation

Genes (12):
PPP6R3, IGHG1, COL12A1, CRYBG1, ACE2, IGHA2, BGN, IGHG4, IGHM, SERPING1, LUM, A2M

Gene list: G85740DB
Link: https://glygen.org/glycan/G85740DB
